Organism: Homo sapiens
Source: Harmonizome dataset MotifMap Predicted Transcription Factor Targets
Set type: transcription factor
Association: target gene-transcription factor associations predicted using known transcription factor binding site motifs
Measurement: association by computational motif search

Genes (1):
QTMAN

Gene set: STAT5A
signal transducer and activator of transcription 5A. The protein encoded by this gene is a member of the STAT family of transcription factors. In response to cytokines and growth factors, STAT family members are phosphorylated by the receptor associated kinases, and then form homo- or heterodimers that translocate to the cell nucleus where they act as transcription activators. This protein is activated by, and mediates the responses of many cell ligands, such as IL2, IL3, IL7 GM-CSF, erythropoietin, thrombopoietin, and different growth hormones. Activation of this protein in myeloma and lymphoma associated with a TEL/JAK2 gene fusion is independent of cell stimulus and has been shown to be essential for tumorigenesis. The mouse counterpart of this gene is found to induce the expression of BCL2L1/BCL-X(L), which suggests the antiapoptotic function of this gene in cells. Alternatively spliced transcript variants have been found for this gene. [provided by RefSeq, Dec 2013] (NCBI Entrez Gene Database, 6776)
